Organism: Homo sapiens
Source: Harmonizome dataset Pathway Commons Protein-Protein Interactions
Set type: interacting protein
Association: protein-protein associations from low-throughput or high-throughput protein-protein interaction data
Measurement: association by data aggregation

Genes (4):
- COMP (cartilage oligomeric matrix protein)
- MATN1 (matrilin 1)
- MATN2 (matrilin 2)
- MATN4 (matrilin 4)

Set: MATN3
matrilin 3. This gene encodes a member of von Willebrand factor A domain containing protein family. This family of proteins is thought to be involved in the formation of filamentous networks in the extracellular matrices of various tissues. This protein contains two von Willebrand factor A domains; it is present in the cartilage extracellular matrix and has a role in the development and homeostasis of cartilage and bone. Mutations in this gene result in multiple epiphyseal dysplasia. [provided by RefSeq, Jul 2008] (NCBI Entrez Gene Database, 4148)
Link: http://www.ncbi.nlm.nih.gov/gene/4148
